Relations of Homo sapiens NTRK1 in curated interaction databases, through Pathway Commons (part 2 of 3)

NTRK1 interacts with H4C13 (BIND/BioGRID) [PMID 15870692, 25921289]; H4C14 (BIND/BioGRID) [PMID 15870692, 25921289]; H4C15 (BIND/BioGRID) [PMID 15870692, 25921289]; H4C16 (BIND/BioGRID) [PMID 15870692, 25921289]; H4C2 (BIND/BioGRID) [PMID 15870692, 25921289]; H4C3 (BIND/BioGRID) [PMID 15870692, 25921289]; H4C4 (BIND/BioGRID) [PMID 15870692, 25921289]; H4C5 (BIND/BioGRID) [PMID 15870692, 25921289]; H4C6 (BIND/BioGRID) [PMID 15870692, 25921289]; H4C8 (BIND/BioGRID) [PMID 15870692, 25921289]; H4C9 (BIND/BioGRID) [PMID 15870692, 25921289]; HACD3 (IntAct/BioGRID) [PMID 25921289, 35384245]; HADH (BioGRID) [PMID 25921289]; HADHA (BioGRID) [PMID 25921289]; HADHB (BioGRID) [PMID 25921289]; HARS1 (BioGRID) [PMID 25921289]; HAT1 (BioGRID) [PMID 25921289]; HAUS5 (BioGRID) [PMID 25921289]; HAUS6 (BioGRID) [PMID 25921289]; HAX1 (IntAct/BioGRID) [PMID 25921289, 35384245]; HBS1L (BioGRID) [PMID 25921289]; HCFC1 (BioGRID) [PMID 25921289]; HDAC2 (BioGRID) [PMID 25921289]; HDAC6 (BioGRID) [PMID 25921289]; HDGF (BioGRID) [PMID 25921289].
NTRK1 interacts with HDGFL2 (BioGRID) [PMID 25921289]; HDLBP (BioGRID) [PMID 25921289]; HEATR1 (BioGRID) [PMID 25921289]; HEATR5B (BioGRID) [PMID 25921289]; HEATR6 (BioGRID) [PMID 25921289]; HECTD3 (BioGRID) [PMID 25921289]; HELLS (BioGRID) [PMID 25921289]; HERC4 (BioGRID) [PMID 25921289]; HERC5 (BioGRID) [PMID 25921289]; HGS (IntAct/BioGRID) [PMID 25921289, 35384245]; HIGD1A (IntAct/BioGRID) [PMID 35384245]; HIP1 (BioGRID) [PMID 25921289]; HIP1R (BioGRID) [PMID 25921289]; HIPK2 (BioGRID) [PMID 18378044]; HK1 (BioGRID) [PMID 25921289]; HK2 (BioGRID) [PMID 25921289]; HLA-A (BioGRID) [PMID 25921289]; HLTF (BioGRID) [PMID 25921289]; HMGB1 (BioGRID) [PMID 25921289]; HMGB2 (BioGRID) [PMID 25921289]; HNRNPA0 (BioGRID) [PMID 25921289]; HNRNPA1 (BioGRID) [PMID 25921289]; HNRNPA2B1 (BioGRID) [PMID 25921289]; HNRNPA3 (BioGRID) [PMID 25921289]; HNRNPAB (BioGRID) [PMID 25921289].
NTRK1 interacts with HNRNPC (BioGRID) [PMID 25921289]; HNRNPD (BioGRID) [PMID 25921289]; HNRNPDL (BioGRID) [PMID 25921289]; HNRNPF (BioGRID) [PMID 25921289]; HNRNPH1 (BioGRID) [PMID 25921289]; HNRNPH3 (BioGRID) [PMID 25921289]; HNRNPK (BioGRID) [PMID 25921289]; HNRNPL (BioGRID) [PMID 25921289]; HNRNPLL (BioGRID) [PMID 25921289]; HNRNPM (BioGRID) [PMID 25921289]; HNRNPR (BioGRID) [PMID 25921289]; HNRNPU (BioGRID) [PMID 25921289]; HNRNPUL1 (BioGRID) [PMID 25921289]; HNRNPUL2 (BioGRID) [PMID 25921289]; HOOK3 (BioGRID) [PMID 25921289]; HP1BP3 (BioGRID) [PMID 25921289]; HPF1 (BioGRID) [PMID 25921289]; HSD17B10 (BioGRID) [PMID 25921289]; HSD17B11 (BioGRID) [PMID 25921289]; HSD17B12 (IntAct/BioGRID) [PMID 25921289, 35384245]; HSD17B4 (BioGRID) [PMID 25921289]; HSDL1 (BioGRID) [PMID 25921289]; HSP90AA1 (IntAct/BioGRID) [PMID 20663926, 22939624, 25921289, 35384245]; HSP90AB1 (IntAct/BioGRID) [PMID 22939624, 25921289, 35384245]; HSP90AB2P (BioGRID) [PMID 25921289].
NTRK1 interacts with HSP90B1 (BioGRID) [PMID 25921289]; HSPA1A (BioGRID) [PMID 25921289, 35384245]; HSPA1B (BioGRID) [PMID 25921289, 35384245]; HSPA1L (IntAct/BioGRID) [PMID 35384245]; HSPA4 (BioGRID) [PMID 20663926, 25921289]; HSPA4L (IntAct/BioGRID) [PMID 25921289, 35384245]; HSPA5 (BioGRID) [PMID 25921289]; HSPA6 (BioGRID) [PMID 25921289]; HSPA7 (BioGRID) [PMID 25921289, 35384245]; HSPA8 (BioGRID) [PMID 25921289]; HSPA9 (BioGRID) [PMID 25921289]; HSPB1 (BioGRID) [PMID 25921289]; HSPBP1 (BioGRID) [PMID 25921289]; HSPD1 (IntAct/BioGRID) [PMID 25921289, 31585087]; HSPH1 (BioGRID) [PMID 25921289]; HTATSF1 (BioGRID) [PMID 25921289]; HUWE1 (BioGRID) [PMID 25921289]; HYOU1 (BioGRID) [PMID 25921289]; IARS1 (BioGRID) [PMID 25921289]; IARS2 (BioGRID) [PMID 25921289]; IDE (BioGRID) [PMID 25921289]; IDH1 (BioGRID) [PMID 25921289]; IDH2 (BioGRID) [PMID 25921289]; IDH3B (BioGRID) [PMID 25921289]; IFT122 (BioGRID) [PMID 25921289].
NTRK1 interacts with IFT81 (BioGRID) [PMID 25921289]; IGF1R (BioGRID) [PMID 25921289]; IGF2BP3 (BioGRID) [PMID 25921289]; IGLL5 (BioGRID) [PMID 25921289]; IGSF3 (BioGRID) [PMID 25921289]; IK (BioGRID) [PMID 25921289]; ILF2 (BioGRID) [PMID 25921289]; ILF3 (BioGRID) [PMID 25921289]; ILVBL (IntAct/BioGRID) [PMID 25921289, 35384245]; IMMT (BioGRID) [PMID 25921289]; IMPA1 (BioGRID) [PMID 25921289]; IMPDH1 (BioGRID) [PMID 25921289]; IMPDH2 (BioGRID) [PMID 25921289]; INA (BioGRID) [PMID 25921289]; INPP4A (BioGRID) [PMID 25921289]; INPPL1 (BioGRID) [PMID 25921289]; INSR (BioGRID) [PMID 25921289]; INTS1 (BioGRID) [PMID 25921289]; INTS3 (BioGRID) [PMID 25921289]; INTS4 (BioGRID) [PMID 25921289]; INTS5 (BioGRID) [PMID 25921289]; INTS6 (BioGRID) [PMID 25921289]; IPO11 (BioGRID) [PMID 25921289]; IPO13 (BioGRID) [PMID 25921289]; IPO4 (BioGRID) [PMID 25921289].
NTRK1 interacts with IPO5 (BioGRID) [PMID 25921289]; IPO7 (BioGRID) [PMID 25921289]; IPO8 (BioGRID) [PMID 25921289]; IPO9 (BioGRID) [PMID 25921289]; IQGAP1 (BioGRID) [PMID 25921289]; IQGAP3 (BioGRID) [PMID 25921289]; IRF2BP1 (BioGRID) [PMID 25921289]; IRF2BP2 (BioGRID) [PMID 25921289]; IRF2BPL (BioGRID) [PMID 25921289]; IRGQ (BioGRID) [PMID 25921289]; IRS1 (HPRD) [PMID 11147812]; IRS2 (BioGRID/HPRD) [PMID 11147812, 25921289]; ISLR2 (BioGRID) [PMID 25921289]; ISOC1 (BioGRID) [PMID 25921289]; ISYNA1 (BioGRID) [PMID 25921289]; ITGAV (BioGRID) [PMID 25921289]; ITGB1 (BioGRID) [PMID 25921289]; JAK1 (BioGRID) [PMID 25921289]; JUP (IntAct/BioGRID) [PMID 25921289, 35384245]; KANK2 (BioGRID) [PMID 25921289]; KARS1 (BioGRID) [PMID 25921289]; KCNH2 (BioGRID) [PMID 25921289]; KDM1A (BioGRID) [PMID 25921289]; KDM3B (BioGRID) [PMID 25921289]; KHDRBS1 (BioGRID) [PMID 25921289].
NTRK1 interacts with KHSRP (BioGRID) [PMID 25921289]; KIDINS220 (IntAct/BioGRID/HPRD) [PMID 11150334, 25921289, 35384245]; KIF11 (BioGRID) [PMID 25921289]; KIF13B (BioGRID) [PMID 25921289]; KIF14 (BioGRID) [PMID 25921289]; KIF15 (BioGRID) [PMID 25921289]; KIF1A (BioGRID) [PMID 25921289]; KIF21A (BioGRID) [PMID 25921289]; KIF26B (BioGRID) [PMID 25921289]; KIF2A (BioGRID) [PMID 25921289]; KIF2C (BioGRID) [PMID 25921289]; KIF3A (BioGRID) [PMID 25921289]; KIF3B (BioGRID) [PMID 25921289]; KIF4A (BioGRID) [PMID 25921289]; KIF5B (BioGRID) [PMID 25921289]; KIF5C (BioGRID) [PMID 25921289]; KIFAP3 (BioGRID) [PMID 25921289]; KIFBP (BioGRID) [PMID 25921289]; KLC1 (BioGRID) [PMID 25921289]; KLC2 (BioGRID) [PMID 25921289]; KLC4 (BioGRID) [PMID 25921289]; KLHL13 (BioGRID) [PMID 25921289]; KLHL22 (BioGRID) [PMID 25921289]; KNTC1 (BioGRID) [PMID 25921289]; KPNA1 (BioGRID) [PMID 25921289].
NTRK1 interacts with KPNA2 (BioGRID) [PMID 25921289]; KPNA3 (BioGRID) [PMID 25921289]; KPNA6 (BioGRID) [PMID 25921289]; KPNB1 (BioGRID) [PMID 25921289]; KTN1 (BioGRID) [PMID 25921289]; KYAT3 (BioGRID) [PMID 25921289]; L1CAM (BioGRID) [PMID 25921289]; LAMB1 (BioGRID) [PMID 25921289]; LANCL1 (BioGRID) [PMID 25921289]; LAP3 (BioGRID) [PMID 25921289]; LARP1 (BioGRID) [PMID 25921289]; LARP4 (BioGRID) [PMID 25921289]; LARP4B (BioGRID) [PMID 25921289]; LARP7 (BioGRID) [PMID 25921289]; LARS1 (BioGRID) [PMID 25921289]; LARS2 (BioGRID) [PMID 25921289]; LAS1L (BioGRID) [PMID 25921289]; LBR (BioGRID) [PMID 25921289]; LCMT2 (BioGRID) [PMID 25921289]; LCN1 (BioGRID) [PMID 25921289]; LDHA (BioGRID) [PMID 25921289]; LDHB (BioGRID) [PMID 25921289]; LEKR1 (BioGRID) [PMID 25921289]; LEMD3 (BioGRID) [PMID 25921289]; LEO1 (BioGRID) [PMID 25921289].
NTRK1 interacts with LETM1 (BioGRID) [PMID 25921289]; LGALS3BP (BioGRID) [PMID 25921289]; LGR5 (BioGRID) [PMID 25921289]; LIG1 (BioGRID) [PMID 25921289]; LIG3 (BioGRID) [PMID 25921289]; LIMA1 (BioGRID) [PMID 25921289]; LIMCH1 (BioGRID) [PMID 25921289]; LLGL1 (IntAct/BioGRID) [PMID 25921289, 35384245]; LMAN1 (BioGRID) [PMID 25921289]; LMAN2 (BioGRID) [PMID 25921289]; LMNA (BioGRID) [PMID 25921289]; LMNB1 (BioGRID) [PMID 25921289]; LMNB2 (BioGRID) [PMID 25921289]; LONP1 (BioGRID) [PMID 25921289]; LPCAT1 (IntAct/BioGRID) [PMID 25921289, 35384245]; LPCAT2 (BioGRID) [PMID 25921289]; LPIN1 (BioGRID) [PMID 25921289]; LRBA (IntAct/BioGRID) [PMID 35384245]; LRCH1 (BioGRID) [PMID 25921289]; LRCH3 (BioGRID) [PMID 25921289]; LRPPRC (BioGRID) [PMID 25921289]; LRRC1 (IntAct/BioGRID) [PMID 35384245]; LRRC40 (BioGRID) [PMID 25921289]; LRRC41 (BioGRID) [PMID 25921289]; LRRC47 (BioGRID) [PMID 25921289].
NTRK1 interacts with LRRC49 (IntAct/BioGRID) [PMID 25921289, 35384245]; LRRC59 (BioGRID) [PMID 25921289]; LRRC8A (BioGRID) [PMID 25921289]; LRRFIP1 (BioGRID) [PMID 25921289]; LRRN3 (BioGRID) [PMID 25921289]; LRWD1 (BioGRID) [PMID 25921289]; LSG1 (BioGRID) [PMID 25921289]; LSM14A (BioGRID) [PMID 25921289]; LSM14B (BioGRID) [PMID 25921289]; LSS (BioGRID) [PMID 25921289]; LTA4H (BioGRID) [PMID 25921289]; LTF (BioGRID) [PMID 25921289]; LTN1 (IntAct/BioGRID) [PMID 25921289, 35384245]; LTV1 (BioGRID) [PMID 25921289]; LUC7L (BioGRID) [PMID 25921289]; LUC7L2 (BioGRID) [PMID 25921289]; LUC7L3 (BioGRID) [PMID 25921289]; LYN (BioGRID) [PMID 25921289]; LYZ (BioGRID) [PMID 25921289]; MAD1L1 (BioGRID) [PMID 25921289]; MADD (BioGRID) [PMID 25921289]; MAGED1 (BioGRID) [PMID 25921289]; MAGED2 (BioGRID) [PMID 25921289]; MAP1A (BioGRID) [PMID 25921289]; MAP1B (BioGRID) [PMID 25921289].
NTRK1 interacts with MAP1S (BioGRID) [PMID 25921289]; MAP2 (BioGRID) [PMID 25921289]; MAP3K1 (BioGRID) [PMID 25921289]; MAP4 (BioGRID) [PMID 25921289]; MAP4K3 (BioGRID) [PMID 25921289]; MAP4K4 (BioGRID) [PMID 25921289]; MAP4K5 (IntAct/BioGRID) [PMID 25921289, 35384245]; MAP7D1 (BioGRID) [PMID 25921289]; MAPK1 (BioGRID) [PMID 25921289]; MAPK3 (HPRD) [PMID 1463607]; MAPK7 (BioGRID) [PMID 25921289]; MAPK8IP3 (BioGRID) [PMID 25921289]; MAPRE1 (BioGRID) [PMID 25921289]; MARCKS (BioGRID) [PMID 25921289]; MARCKSL1 (BioGRID) [PMID 25921289]; MARK2 (IntAct/BioGRID) [PMID 25921289, 35384245]; MARK3 (BioGRID) [PMID 25921289]; MARS1 (BioGRID) [PMID 25921289]; MAT2A (BioGRID) [PMID 25921289]; MATK (BioGRID/HPRD) [PMID 10329710]; MATR3 (BioGRID) [PMID 25921289]; MCCC1 (BioGRID) [PMID 25921289]; MCCC2 (BioGRID) [PMID 25921289]; MCM10 (BioGRID) [PMID 25921289]; MCM2 (BioGRID) [PMID 25921289].
NTRK1 interacts with MCM3 (BioGRID) [PMID 25921289]; MCM4 (BioGRID) [PMID 25921289]; MCM5 (BioGRID) [PMID 25921289]; MCM6 (BioGRID) [PMID 25921289]; MCM7 (BioGRID) [PMID 25921289]; MCMBP (BioGRID) [PMID 25921289]; MDH1 (BioGRID) [PMID 25921289]; MDH2 (BioGRID) [PMID 25921289]; MDN1 (IntAct/BioGRID) [PMID 35384245]; ME2 (BioGRID) [PMID 25921289]; MED1 (BioGRID) [PMID 25921289]; MED12 (BioGRID) [PMID 25921289]; MED14 (BioGRID) [PMID 25921289]; MED16 (BioGRID) [PMID 25921289]; MED17 (BioGRID) [PMID 25921289]; MED23 (BioGRID) [PMID 25921289]; MEPCE (BioGRID) [PMID 25921289]; METAP2 (BioGRID) [PMID 25921289]; METTL13 (BioGRID) [PMID 25921289]; METTL16 (BioGRID) [PMID 25921289]; MEX3A (BioGRID) [PMID 25921289]; MFAP1 (BioGRID) [PMID 25921289]; MFN1 (BioGRID) [PMID 25921289]; MFN2 (BioGRID) [PMID 25921289]; MIA3 (BioGRID) [PMID 25921289].
NTRK1 interacts with MIB1 (BioGRID) [PMID 25921289]; MICAL1 (BioGRID) [PMID 25921289]; MICALL1 (IntAct/BioGRID) [PMID 35384245]; MICOS13 (IntAct/BioGRID) [PMID 35384245]; MIOS (BioGRID) [PMID 25921289]; MLH1 (BioGRID) [PMID 25921289]; MMS19 (BioGRID) [PMID 25921289]; MMUT (BioGRID) [PMID 25921289]; MOGS (IntAct/BioGRID) [PMID 25921289, 35384245]; MON2 (IntAct/BioGRID) [PMID 25921289, 35384245]; MORC2 (BioGRID) [PMID 25921289]; MOV10 (BioGRID) [PMID 25921289]; MRE11 (BioGRID) [PMID 25921289]; MRI1 (BioGRID) [PMID 25921289]; MRPL15 (BioGRID) [PMID 25921289]; MRPL19 (BioGRID) [PMID 25921289]; MRPL24 (BioGRID) [PMID 25921289]; MRPL28 (BioGRID) [PMID 25921289]; MRPL3 (BioGRID) [PMID 25921289]; MRPL37 (BioGRID) [PMID 25921289]; MRPL38 (BioGRID) [PMID 25921289]; MRPL39 (BioGRID) [PMID 25921289]; MRPL44 (BioGRID) [PMID 25921289]; MRPS2 (BioGRID) [PMID 25921289]; MRPS22 (BioGRID) [PMID 25921289].
NTRK1 interacts with MRPS27 (BioGRID) [PMID 25921289]; MRPS34 (BioGRID) [PMID 25921289]; MRPS35 (BioGRID) [PMID 25921289]; MRPS5 (BioGRID) [PMID 25921289]; MRPS7 (BioGRID) [PMID 25921289]; MRPS9 (BioGRID) [PMID 25921289]; MSH2 (BioGRID) [PMID 25921289]; MSH3 (BioGRID) [PMID 25921289]; MSH6 (BioGRID) [PMID 25921289]; MSI2 (BioGRID) [PMID 25921289]; MSTO1 (BioGRID) [PMID 25921289]; MTA1 (BioGRID) [PMID 25921289]; MTA2 (BioGRID) [PMID 25921289]; MTCH2 (BioGRID) [PMID 25921289]; MTCL2 (BioGRID) [PMID 25921289]; MTCL3 (BioGRID) [PMID 25921289]; MTDH (BioGRID) [PMID 25921289]; MTHFD1 (BioGRID) [PMID 25921289]; MTHFD1L (BioGRID) [PMID 25921289]; MTR (BioGRID) [PMID 25921289]; MTREX (BioGRID) [PMID 25921289]; MYBBP1A (BioGRID) [PMID 25921289]; MYEF2 (BioGRID) [PMID 25921289]; MYH10 (BioGRID) [PMID 25921289]; MYH9 (BioGRID) [PMID 25921289].
NTRK1 interacts with MYO1B (IntAct/BioGRID) [PMID 25921289, 35384245]; MYO1C (BioGRID) [PMID 25921289]; MYO5A (BioGRID) [PMID 25921289]; MYO6 (BioGRID) [PMID 25921289]; MYO9B (BioGRID) [PMID 25921289]; NAA10 (BioGRID) [PMID 25921289]; NAA15 (BioGRID) [PMID 25921289]; NAA16 (BioGRID) [PMID 25921289]; NAA25 (BioGRID) [PMID 25921289]; NAA35 (BioGRID) [PMID 25921289]; NACA (BioGRID) [PMID 25921289]; NACAD (BioGRID) [PMID 25921289]; NAE1 (BioGRID) [PMID 25921289]; NAMPT (BioGRID) [PMID 25921289]; NANS (BioGRID) [PMID 25921289]; NAP1L1 (BioGRID) [PMID 25921289]; NAP1L4 (BioGRID) [PMID 25921289]; NARS1 (BioGRID) [PMID 25921289]; NASP (BioGRID) [PMID 25921289]; NAT10 (BioGRID) [PMID 25921289]; NBAS (BioGRID) [PMID 25921289]; NBEA (IntAct/BioGRID) [PMID 35384245]; NCAM1 (BioGRID) [PMID 25921289]; NCAPD2 (BioGRID) [PMID 25921289]; NCAPD3 (BioGRID) [PMID 25921289].
NTRK1 interacts with NCAPG (BioGRID) [PMID 25921289]; NCAPG2 (BioGRID) [PMID 25921289]; NCAPH (BioGRID) [PMID 25921289]; NCAPH2 (BioGRID) [PMID 25921289]; NCBP1 (BioGRID) [PMID 25921289]; NCK1 (IntAct/BioGRID) [PMID 35384245]; NCKAP1 (BioGRID) [PMID 25921289]; NCL (BioGRID) [PMID 25921289]; NCLN (BioGRID) [PMID 25921289]; NCSTN (BioGRID) [PMID 25921289]; NDC80 (BioGRID) [PMID 25921289]; NDFIP1 (BioGRID) [PMID 29911254]; NDUFA10 (BioGRID) [PMID 25921289]; NDUFA4 (IntAct/BioGRID) [PMID 35384245]; NDUFA9 (BioGRID) [PMID 25921289]; NDUFS1 (BioGRID) [PMID 25921289]; NDUFS2 (BioGRID) [PMID 25921289]; NDUFS3 (BioGRID) [PMID 25921289]; NEDD4 (BioGRID) [PMID 16701206, 19953087, 21332718, 25921289, 27445338]; NEDD4L (BioGRID/HPRD) [PMID 16701206, 19953087]; NEK9 (BioGRID) [PMID 25921289]; NELFA (BioGRID) [PMID 25921289]; NELFB (BioGRID) [PMID 25921289]; NELFCD (BioGRID) [PMID 25921289]; NELFE (BioGRID) [PMID 25921289].
NTRK1 interacts with NEMF (BioGRID) [PMID 25921289]; NES (BioGRID) [PMID 25921289]; NFXL1 (IntAct/BioGRID) [PMID 35384245]; NGF (BIND/IntAct/DIP/BioGRID/HPRD) [PMID 1849459, 9083066, 9857023, 10490030, 10713102, 11466412 and 3 more]; NGFR (DIP/BioGRID/HPRD) [PMID 7616616, 7836442, 9927421, 24333329, 25708205]; NHERF1 (BioGRID) [PMID 25921289]; NHLRC2 (BioGRID) [PMID 25921289]; NIBAN2 (IntAct/BioGRID) [PMID 25921289, 35384245]; NIPSNAP1 (BioGRID) [PMID 25921289]; NIPSNAP2 (BioGRID) [PMID 25921289]; NISCH (IntAct/BioGRID) [PMID 35384245]; NKRF (BioGRID) [PMID 25921289]; NMT1 (BioGRID) [PMID 25921289]; NNT (BioGRID) [PMID 25921289]; NOC2L (BioGRID) [PMID 25921289]; NOC3L (BioGRID) [PMID 25921289]; NOL9 (BioGRID) [PMID 25921289]; NOM1 (BioGRID) [PMID 25921289]; NOMO1 (BioGRID) [PMID 25921289]; NONO (BioGRID) [PMID 25921289]; NOP2 (BioGRID) [PMID 25921289]; NOP58 (BioGRID) [PMID 25921289]; NOS1AP (IntAct/BioGRID) [PMID 35384245]; NOTCH3 (BioGRID) [PMID 25921289]; NPEPPS (BioGRID) [PMID 25921289].
NTRK1 interacts with NPLOC4 (BioGRID) [PMID 25921289]; NPM1 (BioGRID) [PMID 25921289]; NRCAM (BioGRID) [PMID 25921289]; NRDC (BioGRID) [PMID 25921289]; NSF (BioGRID) [PMID 25921289]; NSUN2 (IntAct/BioGRID) [PMID 25921289, 35384245]; NT5C2 (BioGRID) [PMID 25921289]; NT5DC2 (BioGRID) [PMID 25921289]; NTF3 (BioGRID) [PMID 8621424]; NTPCR (IntAct/BioGRID) [PMID 35384245]; NTRK3 (IntAct/BioGRID) [PMID 25921289, 35384245]; NUDC (BioGRID) [PMID 25921289]; NUDCD1 (BioGRID) [PMID 25921289]; NUDCD3 (IntAct/BioGRID) [PMID 35384245]; NUDT21 (BioGRID) [PMID 25921289]; NUDT5 (BioGRID) [PMID 25921289]; NUF2 (BioGRID) [PMID 25921289]; NUMA1 (BioGRID) [PMID 25921289]; NUMBL (IntAct/BioGRID) [PMID 35384245]; NUP107 (BioGRID) [PMID 25921289]; NUP133 (BioGRID) [PMID 25921289]; NUP155 (IntAct/BioGRID) [PMID 25921289, 35384245]; NUP160 (BioGRID) [PMID 25921289]; NUP188 (BioGRID) [PMID 25921289]; NUP205 (BioGRID) [PMID 25921289].
NTRK1 interacts with NUP210 (BioGRID) [PMID 25921289]; NUP214 (BioGRID) [PMID 25921289]; NUP50 (BioGRID) [PMID 25921289]; NUP54 (BioGRID) [PMID 25921289]; NUP85 (BioGRID) [PMID 25921289]; NUP88 (BioGRID) [PMID 25921289]; NUP93 (BioGRID) [PMID 25921289]; OAS3 (BioGRID) [PMID 25921289]; OAT (BioGRID) [PMID 25921289]; OCRL (BioGRID) [PMID 25921289]; OFD1 (BioGRID) [PMID 25921289]; OGA (BioGRID) [PMID 25921289]; OGDH (BioGRID) [PMID 25921289]; OGFR (BioGRID) [PMID 25921289]; OGT (BioGRID) [PMID 25921289]; OLA1 (BioGRID) [PMID 25921289]; OPA1 (BioGRID) [PMID 25921289]; ORC3 (BioGRID) [PMID 25921289]; OSBP (BioGRID) [PMID 25921289]; OSBPL11 (BioGRID) [PMID 25921289]; OSBPL8 (BioGRID) [PMID 25921289]; OSBPL9 (BioGRID) [PMID 25921289]; OTUB1 (BioGRID) [PMID 25921289]; OXCT1 (BioGRID) [PMID 25921289]; OXSR1 (BioGRID) [PMID 25921289].
NTRK1 interacts with P3H1 (BioGRID) [PMID 25921289]; P4HB (BioGRID) [PMID 25921289]; PA2G4 (BioGRID) [PMID 25921289]; PABPC1 (BioGRID) [PMID 25921289]; PABPC4 (BioGRID) [PMID 25921289]; PABPN1 (BioGRID) [PMID 25921289]; PACS1 (BioGRID) [PMID 25921289]; PAF1 (BioGRID) [PMID 25921289]; PAFAH1B1 (BioGRID) [PMID 25921289]; PAFAH1B3 (BioGRID) [PMID 25921289]; PAICS (BioGRID) [PMID 25921289]; PAK2 (BioGRID) [PMID 25921289]; PAK4 (BioGRID) [PMID 25921289]; PALLD (BioGRID) [PMID 25921289]; PALS2 (BioGRID) [PMID 25921289]; PANK4 (BioGRID) [PMID 25921289]; PAPOLA (BioGRID) [PMID 25921289]; PAPSS1 (BioGRID) [PMID 25921289]; PARG (BioGRID) [PMID 25921289]; PARP1 (BioGRID) [PMID 25921289]; PATL1 (BioGRID) [PMID 25921289]; PBXIP1 (BioGRID) [PMID 25921289]; PC (BioGRID) [PMID 25921289]; PCBP1 (BioGRID) [PMID 25921289]; PCBP2 (BioGRID) [PMID 25921289].
NTRK1 interacts with PCDHB3 (BioGRID) [PMID 25921289]; PCDHGC3 (BioGRID) [PMID 25921289]; PCF11 (BioGRID) [PMID 25921289]; PCK2 (BioGRID) [PMID 25921289]; PCM1 (BioGRID) [PMID 25921289]; PCMT1 (BioGRID) [PMID 25921289]; PCNA (BioGRID) [PMID 25921289]; PDCD11 (BioGRID) [PMID 25921289]; PDCD4 (BioGRID) [PMID 25921289]; PDCD6IP (BioGRID) [PMID 25921289]; PDE12 (BioGRID) [PMID 25921289]; PDE4B (BioGRID) [PMID 25921289]; PDGFRA (BioGRID) [PMID 25921289]; PDGFRB (BioGRID) [PMID 25921289]; PDHA1 (BioGRID) [PMID 25921289]; PDHB (BioGRID) [PMID 25921289]; PDIA3 (BioGRID) [PMID 25921289]; PDIA4 (BioGRID) [PMID 25921289]; PDIA6 (BioGRID) [PMID 25921289]; PDLIM5 (BioGRID) [PMID 25921289]; PDPR (BioGRID) [PMID 25921289]; PDS5A (BioGRID) [PMID 25921289]; PDS5B (BioGRID) [PMID 25921289]; PDXDC1 (BioGRID) [PMID 25921289]; PDXP (BioGRID) [PMID 25921289].
NTRK1 interacts with PEAK1 (IntAct/BioGRID) [PMID 35384245]; PELP1 (BioGRID) [PMID 25921289]; PES1 (BioGRID) [PMID 25921289]; PFAS (BioGRID) [PMID 25921289]; PFKL (BioGRID) [PMID 25921289]; PFKM (BioGRID) [PMID 25921289]; PFKP (IntAct/BioGRID) [PMID 25921289, 35384245]; PFN1 (BioGRID) [PMID 25921289]; PGAM1 (BioGRID) [PMID 25921289]; PGAM5 (BioGRID) [PMID 25921289]; PGK1 (BioGRID) [PMID 25921289]; PGLS (BioGRID) [PMID 25921289]; PGM1 (BioGRID) [PMID 25921289]; PGM2 (BioGRID) [PMID 25921289]; PGM3 (BioGRID) [PMID 25921289]; PGRMC2 (BioGRID) [PMID 25921289]; PHB1 (BioGRID) [PMID 25921289]; PHB2 (BioGRID) [PMID 25921289]; PHF6 (BioGRID) [PMID 25921289]; PHGDH (BioGRID) [PMID 25921289]; PHKB (BioGRID) [PMID 25921289]; PHLDA3 (IntAct) [PMID 17353931]; PHLDB1 (BioGRID) [PMID 25921289]; PHLDB3 (IntAct/BioGRID) [PMID 35384245]; PHOX2A (BioGRID) [PMID 25921289].
NTRK1 interacts with PI4KA (BioGRID) [PMID 25921289]; PIBF1 (BioGRID) [PMID 25921289]; PICALM (IntAct/BioGRID) [PMID 25921289, 35384245]; PIGT (BioGRID) [PMID 25921289]; PIK3C2A (BioGRID) [PMID 25921289]; PIK3C2B (BioGRID) [PMID 25921289]; PIK3C3 (BioGRID) [PMID 25921289]; PIK3CA (BioGRID) [PMID 25921289]; PIK3CB (BioGRID) [PMID 25921289]; PIK3R1 (IntAct/BioGRID/HPRD) [PMID 8226808, 8384556, 25921289, 35384245]; PIK3R2 (IntAct/BioGRID) [PMID 25921289, 35384245]; PIK3R3 (IntAct/BioGRID) [PMID 35384245]; PIK3R4 (BioGRID) [PMID 25921289]; PIKFYVE (BioGRID) [PMID 25921289]; PITPNB (BioGRID) [PMID 25921289]; PKM (BioGRID) [PMID 25921289]; PKN1 (BioGRID) [PMID 25921289]; PLAA (BioGRID) [PMID 25921289]; PLCG1 (IntAct/BioGRID/HPRD) [PMID 1400471, 1715690, 8384556, 9856458, 10092678, 10708759 and 2 more]; PLCG2 (HPRD) [PMID 8226808]; PLD3 (BioGRID) [PMID 25921289]; PLEKHA1 (IntAct/BioGRID) [PMID 35384245]; PLEKHA6 (BioGRID) [PMID 25921289]; PLEKHH3 (BioGRID) [PMID 25921289]; PLK1 (BioGRID) [PMID 25921289].
NTRK1 interacts with PLOD1 (BioGRID) [PMID 25921289]; PLOD3 (BioGRID) [PMID 25921289]; PLRG1 (BioGRID) [PMID 25921289]; PLS3 (BioGRID) [PMID 25921289]; PLXNA4 (BioGRID) [PMID 25921289]; PLXNB2 (BioGRID) [PMID 25921289]; PML (BioGRID) [PMID 25921289]; PMS1 (BioGRID) [PMID 25921289]; PNKP (BioGRID) [PMID 25921289]; PNN (BioGRID) [PMID 25921289]; PNPLA6 (BioGRID) [PMID 25921289]; PNPT1 (BioGRID) [PMID 25921289]; POLA1 (BioGRID) [PMID 25921289]; POLD1 (BioGRID) [PMID 25921289]; POLE (BioGRID) [PMID 25921289]; POLR1B (BioGRID) [PMID 25921289]; POLR1C (BioGRID) [PMID 25921289]; POLR2A (BioGRID) [PMID 25921289]; POLR2B (BioGRID) [PMID 25921289]; POLR3A (BioGRID) [PMID 25921289]; POLR3B (BioGRID) [PMID 25921289]; POLRMT (BioGRID) [PMID 25921289]; POP1 (BioGRID) [PMID 25921289]; POR (BioGRID) [PMID 25921289]; POU4F2 (BioGRID) [PMID 18378044].
NTRK1 interacts with PPA1 (BioGRID) [PMID 25921289]; PPAT (BioGRID) [PMID 25921289]; PPFIA1 (IntAct/BioGRID) [PMID 25921289, 35384245]; PPFIBP1 (IntAct/BioGRID) [PMID 25921289, 35384245]; PPFIBP2 (IntAct/BioGRID) [PMID 35384245]; PPIA (BioGRID) [PMID 25921289]; PPIB (BioGRID) [PMID 25921289]; PPID (BioGRID) [PMID 25921289]; PPIL2 (BioGRID) [PMID 25921289]; PPIL4 (BioGRID) [PMID 25921289]; PPIP5K2 (BioGRID) [PMID 25921289]; PPM1E (BioGRID) [PMID 25921289]; PPM1F (BioGRID) [PMID 25921289]; PPM1G (BioGRID) [PMID 25921289]; PPME1 (BioGRID) [PMID 25921289]; PPP1CA (BioGRID) [PMID 25921289]; PPP1CB (BioGRID) [PMID 25921289]; PPP1R10 (BioGRID) [PMID 25921289]; PPP1R12A (BioGRID) [PMID 25921289]; PPP2CA (BioGRID) [PMID 25921289]; PPP2R1A (BioGRID) [PMID 25921289]; PPP2R2A (BioGRID) [PMID 25921289]; PPP2R5D (BioGRID) [PMID 25921289]; PPP4R1 (BioGRID) [PMID 25921289]; PPP4R3A (BioGRID) [PMID 25921289].
NTRK1 interacts with PPP4R3B (BioGRID) [PMID 25921289]; PPP5C (BioGRID) [PMID 25921289]; PPP6C (BioGRID) [PMID 25921289]; PPP6R1 (BioGRID) [PMID 25921289]; PPP6R2 (BioGRID) [PMID 25921289]; PPP6R3 (BioGRID) [PMID 25921289]; PPWD1 (BioGRID) [PMID 25921289]; PRDX1 (BioGRID) [PMID 25921289]; PRDX4 (BioGRID) [PMID 25921289]; PRDX6 (BioGRID) [PMID 25921289]; PREP (BioGRID) [PMID 25921289]; PRIM2 (BioGRID) [PMID 25921289]; PRKAA1 (BioGRID) [PMID 25921289]; PRKACB (BioGRID) [PMID 25921289]; PRKCA (BioGRID) [PMID 25921289]; PRKCI (IntAct/BioGRID) [PMID 35384245]; PRKCSH (BioGRID) [PMID 25921289]; PRKD2 (BioGRID) [PMID 25921289]; PRKDC (IntAct/BioGRID) [PMID 25921289, 35384245]; PRMT1 (BioGRID) [PMID 25921289]; PRMT3 (BioGRID) [PMID 25921289]; PRMT5 (BioGRID) [PMID 25921289]; PROX1 (BioGRID) [PMID 25921289]; PRP4K (BioGRID) [PMID 25921289]; PRPF19 (BioGRID) [PMID 25921289].
NTRK1 interacts with PRPF3 (BioGRID) [PMID 25921289]; PRPF31 (BioGRID) [PMID 25921289]; PRPF4 (BioGRID) [PMID 25921289]; PRPF40A (BioGRID) [PMID 25921289]; PRPF6 (BioGRID) [PMID 25921289]; PRPF8 (BioGRID) [PMID 25921289]; PRPS1 (BioGRID) [PMID 25921289]; PRPSAP2 (BioGRID) [PMID 25921289]; PRRC2A (BioGRID) [PMID 25921289]; PRRC2C (BioGRID) [PMID 25921289]; PRRT4 (BioGRID) [PMID 25921289]; PRUNE1 (BioGRID) [PMID 25921289]; PSAT1 (BioGRID) [PMID 25921289]; PSMA1 (BioGRID) [PMID 25921289]; PSMA2 (BioGRID) [PMID 25921289]; PSMA3 (BioGRID) [PMID 25921289]; PSMA4 (BioGRID) [PMID 25921289]; PSMA5 (BioGRID) [PMID 25921289]; PSMA6 (BioGRID) [PMID 25921289]; PSMA7 (BioGRID) [PMID 25921289]; PSMB7 (IntAct/BioGRID) [PMID 35384245]; PSMC1 (BioGRID) [PMID 25921289]; PSMC2 (BioGRID) [PMID 25921289]; PSMC3 (BioGRID) [PMID 25921289]; PSMC4 (BioGRID) [PMID 25921289].
NTRK1 interacts with PSMC5 (BioGRID) [PMID 25921289]; PSMC6 (BioGRID) [PMID 25921289]; PSMD1 (BioGRID) [PMID 25921289]; PSMD11 (BioGRID) [PMID 25921289]; PSMD13 (BioGRID) [PMID 25921289]; PSMD14 (BioGRID) [PMID 25921289]; PSMD2 (BioGRID) [PMID 25921289]; PSMD3 (BioGRID) [PMID 25921289]; PSMD4 (BioGRID) [PMID 25921289]; PSMD6 (BioGRID) [PMID 25921289]; PSMD7 (BioGRID) [PMID 25921289]; PSMD8 (BioGRID) [PMID 25921289]; PSME2 (BioGRID) [PMID 25921289]; PSME4 (BioGRID) [PMID 25921289]; PSPC1 (BioGRID) [PMID 25921289]; PTBP1 (BioGRID) [PMID 25921289]; PTCD3 (BioGRID) [PMID 25921289]; PTK2 (BioGRID) [PMID 25921289]; PTK7 (BioGRID) [PMID 25921289]; PTPN1 (IntAct/BioGRID/HPRD) [PMID 12237455]; PTPN11 (IntAct/BioGRID/HPRD) [PMID 9282923, 11466412, 25921289, 35384245]; PTPN12 (IntAct/BioGRID) [PMID 19167335, 25921289]; PTPN13 (IntAct/BioGRID) [PMID 35384245]; PTPN22 (IntAct) [PMID 19167335]; PTPN23 (BioGRID) [PMID 25921289].